# Narrow philtrum

Organism: Homo sapiens
Source: Human Phenotype Ontology gene annotations

Distance between the philtral ridges, measured just above the vermilion border, more than 2 standard deviations below the mean. Alternatively, an apparently decreased distance between the ridges of the philtrum.

Genes with this phenotype in their diseases (4):
- SMG8 (SMG8 nonsense mediated mRNA decay factor): Alzahrani-Kuwahara syndrome (OMIM:619268, 1/9)
- PDGFRB (platelet derived growth factor receptor beta): acroosteolysis-keloid-like lesions-premature aging syndrome (OMIM:601812, 1/4)
- KDM6B (lysine demethylase 6B): neurodevelopmental disorder with coarse facies and mild distal skeletal abnormalities (OMIM:618505, 1/1)
- CILK1 (ciliogenesis associated kinase 1): Cranioectodermal dysplasia 6 (OMIM:621337, 1/1)

Genes in whose patients this phenotype was looked for and not seen (2):
- TBC1D32 (TBC1 domain family member 32): Alsahan-Harris syndrome (OMIM:621307, 0/7)
- PAN2 (poly(A) specific ribonuclease subunit PAN2): developmental delay with variable cardiac and renal congenital anomalies and dysmorphic facies (OMIM:621384, 0/5)

Identifier: HP:0011829
Synonyms: Decreased breadth of philtrum; Decreased horizontal dimension of philtrum; Decreased transverse dimension of philtrum; Decreased width of philtrum; Philtrum, Narrow; Thin philtrum
Parent terms: is a Abnormality of the philtrum
